Organism: Mus musculus
Source: miEAA, GO Annotations indirect mature

microRNAs (1):
- mmu-miR-26a-5p

microRNA set: histone H3K79 methyltransferase activity (GO:0031151)
